tRNA methyltransferase activator activity
Aspergillus nidulans FGSC A4, Gene Ontology annotations

Binds to and increases the activity of a methyltransferase.

Identifier: GO:0141106
Parent terms: is a enzyme activator activity; is a methyltransferase regulator activity
Aspect: molecular function
Evidence codes: IBA biological aspect of ancestor

Genes annotated directly (1):
- ANIA_10721 (RNA methylation protein TRM112): enables, IBA
